Ras superfamily gtpase activating proteins (RAS-SF-GAP)
Drosophila melanogaster, FlyBase gene groups

Identifier: FBgg0000333
Child terms with annotated genes: Adp-ribosylation factor gtpase activating proteins (ARFGAP) (10); Rho gtpase activating proteins (RHOGAP) (22); Rab gtpase activating proteins (RABGAP) (25); Ran gtpase activating proteins (RANGAP) (1); Ras gtpase activating proteins (RASGAP) (10)

Adp-ribosylation factor gtpase activating proteins (ARFGAP) (10):
- ArfGAP1 (ADP-ribosylation factor GTPase activating protein 1)
- ArfGAP3 (ADP-ribosylation factor GTPase activating protein 3)
- Asap (ArfGAP with SH3 domain, ankyrin repeat and PH domain)
- CenB1A (Centaurin beta 1A)
- CenG1A (Centaurin gamma 1A)
- CG8243 (uncharacterized protein)
- drongo (drongo)
- Git (G protein-coupled receptor kinase interacting ArfGAP)
- RhoGAP15B (Rho GTPase activating protein at 15B)
- Sec23 (Secretory 23)

Rho gtpase activating proteins (RHOGAP) (22):
CdGAPr, conu, cv-c, Graf, Ocrl, RacGAP84C, RhoGAP100F, RhoGAP102A, RhoGAP15B, RhoGAP16F, RhoGAP18B, RhoGAP19D, RhoGAP1A, RhoGAP54D, RhoGAP5A, RhoGAP68F, RhoGAP71E, RhoGAP92B, RhoGAP93B, RhoGAPp190, Rlip, tum

Rab gtpase activating proteins (RABGAP) (25):
- CG12241 (uncharacterized protein)
- CG16896 (uncharacterized protein)
- CG1695 (uncharacterized protein)
- CG17883 (uncharacterized protein)
- CG4041 (uncharacterized protein)
- CG42795 (uncharacterized protein)
- CG5916 (uncharacterized protein)
- CG7742 (uncharacterized protein)
- CG8155 (uncharacterized protein)
- Evi5 (Ecotropic viral integration site 5)
- GAPcenA (GTPase activating protein and centrosome-associated)
- GAPsec (GTPase activating protein, SECIS-dependent read-through)
- plx (pollux)
- Rab3GAP1 (RAB3 GTPase activating protein subunit 1)
- RN-tre (Related to the N terminus of tre oncogene)
- sky (skywalker)
- tbc (trabuco)
- Tbc1d15-17 (TBC1 domain family member 15/17)
- TBC1D16 (TBC1 domain family member 16)
- Tbc1d22 (TBC1 domain family member 22)
- TBC1D23 (TBC1 domain family member 23)
- TBC1D5 (TBC1 domain family member 5)
- TBC1d7 (TBC1 domain family member 7)
- Tbc1d8-9 (TBC1 domain family member 8/9)
- wkd (whacked)

Ran gtpase activating proteins (RANGAP) (1):
RanGAP

Ras gtpase activating proteins (RASGAP) (10):
CG5521, Gapvd1, gig, Nf1, PlexA, RapGAP1, RasGAP1, raskol, rsh, vap
